11920564-Table3
Homo sapiens, Enrichr library GeneSigDB

Study: PMID:11920564
Set type: gene signatures transcribed from tables of published papers
Resource: https://pubmed.ncbi.nlm.nih.gov/22110038/

Genes (10):
- PTPRF (protein tyrosine phosphatase receptor type F)
- ITGAL (integrin subunit alpha L)
- CD48 (CD48 molecule)
- MS4A1 (membrane spanning 4-domains A1)
- CD58 (CD58 molecule)
- AC046176.2
- STAT1 (signal transducer and activator of transcription 1)
- POU2AF1 (POU class 2 homeobox associating factor 1)
- BTG1 (BTG anti-proliferation factor 1)
- CD53 (CD53 molecule)
